# response to sterol

Organism: Homo sapiens
Source: Harmonizome dataset GO Biological Process Annotations 2023
Set type: biological process
Association: gene-biological process associations from curated gene annotations
Measurement: association by literature curation

Any process that results in a change in state or activity of a cell or an organism (in terms of movement, secretion, enzyme production, gene expression, etc.) as a result of a sterol stimulus. (Gene Ontology, GO_0036314)

Genes (11):
- TGFB1 (transforming growth factor beta 1)
- INSIG1 (insulin induced gene 1)
- PMVK (phosphomevalonate kinase)
- CCR5 (C-C motif chemokine receptor 5)
- RORA (RAR related orphan receptor A)
- TGFBR1 (transforming growth factor beta receptor 1)
- CCL3 (C-C motif chemokine ligand 3)
- ABCA2 (ATP binding cassette subfamily A member 2)
- TGFBR2 (transforming growth factor beta receptor 2)
- SMAD2 (SMAD family member 2)
- RORC (RAR related orphan receptor C)

Link: http://amigo.geneontology.org/amigo/term/GO_0036314
